ELK3 (ETS transcription factor ELK3)
Homo sapiens, ChEA3, Enrichr query co-occurrence library

Content: the 300 genes that most often appear with the factor in gene lists submitted for enrichment analysis

Co-occurring genes (299):
PXDN, ETS1, DUSP6, NCOA3, TGFBR2, BHLHE40, EMP1, CD44, EGR1, VIM, THBS1, DDR2, CAV1, SERPINE1, FN1, DLEC1, AURKB, PHLDA1, CCND1, COL4A1, SPARC, KLF6, TGFBI, AHNAK, RUNX1,
CCN2, JUN, NRP1, ANXA1, PMEPA1, LGALS1, ANXA2, CCN1, ITGA6, HOOK2, ZFP36L1, IER3, PLAUR, ITGA5, PLK2, EPAS1, SGK1, SERPINB8, FOS, AXL, COL4A2, ID3, NT5E, AKAP12, MYC,
MMP2, TGM2, FLI1, NDRG1, JUNB, CTDSP2, LAMC1, MSN, TRAF3, DUSP5, VCAN, CDKN1A, TIMP1, DUSP12, ARL4C, KLF4, FOSL2, TXNIP, FXYD5, CAPN2, PRNP, PLAU, ADAMTS1, MYOF, SMIM29,
ITGB1, TNC, LOXL2, LRIG1, SMAD3, HBEGF, HHAT, POLR1G, TIMP3, NID1, ACTN1, FBN1, COL1A1, DAB2, EPHA2, NELL2, PLXND1, RAB31, DDIT4, TUBB6, IGFBP3, ADAM19, FSTL1, IGFBP4, COL5A1,
TAGLN2, S100A10, CALD1, ATF3, SOX4, TGFB1, MMP14, IGFBP7, DUSP4, TM4SF1, DPYSL2, TINAGL1, SERPINH1, FLNB, PRSS23, ABCA1, ZFP36L2, TCF7L2, FRMD6, GADD45B, MYH9, FOSL1, ID1, CXCR4, WWTR1,
CD9, SOCS3, RGS2, SERPINE2, F2R, HEG1, FSCN1, GATD3, TPM4, CAV2, ERRFI1, CCND2, CAVIN1, TNFAIP3, IL6ST, TIMP2, FHL2, ITM2C, S1PR1, ICAM1, KLF10, GNG11, COL5A2, PTP4A3, DNPEP,
IFITM3, MEF2C, SMAD7, TPM1, GJA1, OSMR, CTSC, RAI14, SULF2, IRF1, INHBA, S100A11, NIBAN1, ANTXR2, CELSR1, PXMP2, MT2A, ARID5B, HIF1A, EMP3, GSN, MGLL, ETV5, PLPP3, TNS3,
S100A6, PLAT, ITGAV, ZEB1, ANXA5, PDE4B, CLIC4, PRDM1, ARHGDIB, PFKFB3, MAFB, CCDC80, ZEB2, EFNB2, ETS2, FNDC3B, NEDD9, SLC2A3, CNTN1, NFKBIA, CRIM1, ENG, CD93, RHOB, PROS1,
CYP1B1, EHD2, JAG1, ID2, FMNL3, HOOK1, CDK6, ANXA3, BCL3, KCTD12, LIMA1, RUNX2, ZFP36, LAMB1, LTBP3, CXXC1, ADGRE5, ADAM12, CNN2, TNS1, KLF2, LHFPL2, AHR, NR3C1, LAPTM5,
FOXP1, HMGA2, LTBP1, MCAM, GEM, COL1A2, STING1, CSF1, MAFF, CCL2, ATP2B4, COTL1, EFNA2, MARCKS, EGFR, LPP, KLF7, LGALS3, BTG2, ENC1, RBMS1, MAF, RHOJ, CEMIP2, HMOX1,
CEBPB, PLOD2, CHST11, GLIPR1, SLFN5, FOXO1, ITGB5, SDC4, LMNA, S100A4, NIBAN2, CDC42EP3, LRRC8C, MLF2, CITED2, ACTA2, STAT1, MICAL2, COL18A1, BIRC3, FYN, BCL6, HIVEP2, ADM, HSPG2,
SNAI2, COL3A1, ARHGAP29, HTRA1, TRIB1, PHLDB2, LPAR1, SEMA3C, CMTM3, COL12A1, BTG1, SPRY2, RHOC, SRGN, LONP1, PTGS2, GADD45A, COL6A2, CEBPD, MYO10, KDR, PDPK1, GLIPR2, VCL
